Organism: Homo sapiens
Source: GenCC gene-disease validity submissions

Genes (1):
- LONP1 (lon peptidase 1, mitochondrial): strong (autosomal recessive, Ambry Genetics); strong (autosomal recessive, Genomics England PanelApp); strong (autosomal recessive, Labcorp Genetics (formerly Invitae)) PMID:25017063 PMID:25574826; supportive (autosomal recessive, Orphanet) PMID:25574826; 2 more

Disease: CODAS syndrome
Identifier: MONDO:0010879
